Compound: GNF-PF-1083
Species: Homo sapiens
Database: DGIdb

Targets (5):
- ATAD5 (ATPase family AAA domain containing 5): DTC
- HTT (huntingtin): DTC
- IDH1 (isocitrate dehydrogenase (NADP(+)) 1): DTC
- NFE2L2 (NFE2 like bZIP transcription factor 2): DTC
- TSHR (thyroid stimulating hormone receptor): DTC
